Organism: Homo sapiens
Source: Harmonizome dataset TargetScan Predicted Conserved microRNA Targets
Set type: microRNA
Association: target gene-microRNA associations predicted using conserved miRNA seed sequences
Measurement: association by computational motif search

Genes (225):
HNRNPK, NFAT5, DAO, LETMD1, CDCA5, MAFB, FCRLA, RORB, LUC7L3, SH2D4B, VDAC3, USP42, ABHD15, SLC39A10, MYD88, CSMD2, TMSB4XP8, BACH2, HIF1AN, TMSB4X, ZNRF1, PCDH17, MRPL22, ZMYND11, CHIC1,
LARP1, ACIN1, AKNA, THRA, MMP16, TMUB2, FBXO11, ICAM1, NAA50, MTCL2, NAT9, LSAMP, TMEM132E, KIAA1143, ITPKA, DVL3, ARHGEF3, CASK, CSTF3, GSG1, ZNF423, LEPROTL1, RUNX1, CACNA1A, PHF8,
CD8B, HOPX, KDM6B, PNPLA5, CTIF, BAZ1B, CHAF1A, CPA4, BBX, SSR1, AGO1, SMIM12, TRHDE, SEC24C, LIN52, CNOT2, CNOT6L, CCM2L, ZSCAN2, NSUN4, MARCHF3, SAMD12, TAB3, TMEM217, SENP3,
SYVN1, MATN1, THRAP3, JADE2, JPH2, PTPN5, KCNK3, TRPV1, SLC25A44, ELAVL2, PDK2, RBM12, TCEA1, RNF43, ZBTB39, ARID3B, PPME1, DIRAS1, GMFB, ARSI, NDFIP1, TSC1, NRIP1, BCL2L2, PCGF5,
RAB14, SLC30A4, DIRAS2, ZFHX2, CAMSAP3, USP15, VPS45, BRSK2, SCRN1, SLC25A25, CELSR2, BMP1, CDIN1, PNCK, PTPN11, CLPS, HMGN2, STK40, RAPGEF1, FEM1C, NAV3, UBE2G1, PISD, CDV3, REEP5,
WNT1, WSCD2, KANSL3, CSK, TTL, EPB41L1, RANBP2, TEAD1, GLI3, RIMS3, FOXM1, LMX1B, ZNF609, KLC1, TMT1A, COL4A4, AHCYL2, EZH1, GRIN1, SLC24A4, GBA2, OLFML2A, CAPN6, GOLGA1, OGT,
KLF12, PURB, SERTAD2, YIPF5, CABP1, PLEKHB2, TNRC6C, PRRT2, TMEM33, FZD4, WNK3, ATP8B2, ELAPOR1, FAM131A, GNG12, TMEM35A, TSPAN9, GRK2, DLG3, HCN3, REPS2, LIPG, ABCB9, CNTN2, SLC4A4,
PARVA, FASN, NALF2, TMEM170B, NSUN5, GON4L, NUDT8, TSHZ2, CPLX1, TMEM248, MEIS1, ADORA2A, LIN28A, CIC, TMEM198, CRISPLD1, ELK1, ADCY5, ACE, GLG1, SBK1, SLC48A1, LRRC4, GGA2, ITPRIP,
RORA, SYNCRIP, ATG7, FOSB, BCL7A, POU2F1, VAPA, SSH2, SLAMF8, RBM14, ATXN1, RC3H1, FBXO41, MOB3B, ZNHIT6, OXSR1, VANGL1, STUM, PRELP, DSEL, SLC36A1, GSK3B, KMT2D, AMMECR1, TEF

Set: hsa-miR-1286
microRNA 1286. microRNAs (miRNAs) are short (20-24 nt) non-coding RNAs that are involved in post-transcriptional regulation of gene expression in multicellular organisms by affecting both the stability and translation of mRNAs. miRNAs are transcribed by RNA polymerase II as part of capped and polyadenylated primary transcripts (pri-miRNAs) that can be either protein-coding or non-coding. The primary transcript is cleaved by the Drosha ribonuclease III enzyme to produce an approximately 70-nt stem-loop precursor miRNA (pre-miRNA), which is further cleaved by the cytoplasmic Dicer ribonuclease to generate the mature miRNA and antisense miRNA star (miRNA*) products. The mature miRNA is incorporated into a RNA-induced silencing complex (RISC), which recognizes target mRNAs through imperfect base pairing with the miRNA and most commonly results in translational inhibition or destabilization of the target mRNA. The RefSeq represents the predicted microRNA stem-loop. [provided by RefSeq, Sep 2009] (NCBI Entrez Gene Database, 100302118)
Link: http://www.targetscan.org/cgi-bin/targetscan/vert_70/targetscan.cgi?mirg=hsa-miR-1286
